transcription regulatory region sequence-specific dna binding
Homo sapiens, Harmonizome dataset GO Molecular Function Annotations

Interacting selectively and non-covalently with a specific sequence of DNA that is part of a regulatory region that controls transcription of that section of the DNA. The transcribed region might be described as a gene, cistron, or operon. (Gene Ontology, GO_0000976)

Link: http://amigo.geneontology.org/amigo/term/GO:0000976
Set type: molecular function
Association: gene-molecular function associations from curated gene annotations
Measurement: association by literature curation

Genes (440):
ACTB, ACTL6A, AEBP1, AEBP2, AGO1, AIRE, AKNA, ALX1, AR, ARHGAP35, ARID3A, ARID3B, ARID5B, ARX, ASCL1, ASCL2, ATF1, ATF2, ATF3, ATF4, ATF5, ATF6, ATOH1, BACH1, BACH2,
BAHD1, BARX2, BATF3, BCL11A, BCL11B, BCL6, BHLHA15, BHLHE41, BMAL1, CARF, CC2D1A, CC2D1B, CDX1, CDX2, CDX4, CEBPA, CEBPB, CEBPD, CEBPE, CEBPZ, CGGBP1, CHD2, CHD4, CIART, CLOCK,
CREB1, CREB3, CREB3L2, CREB3L3, CREB3L4, CREBBP, CREM, CRX, CRY1, CRY2, CTCF, CTCFL, CUX1, CUX2, DBP, DDIT3, DDN, DLX4, DLX5, DMRT1, DMRT2, DMRT3, DMRTA1, DMRTA2, DMRTB1,
DMRTC2, DPF2, E2F4, E2F7, E2F8, E4F1, EAF2, EGR1, EGR2, EHF, ELF1, ELF3, ELF4, ELF5, ELK1, ELK3, EN1, EOMES, EP300, ESR1, ESR2, ESRRA, ESRRB, ESRRG, ESX1,
ETS2, ETV1, ETV2, ETV4, ETV5, ETV6, ETV7, FEZF1, FEZF2, FLI1, FOS, FOSL1, FOSL2, FOXA2, FOXC1, FOXD1, FOXD3, FOXF1, FOXF2, FOXI1, FOXJ1, FOXJ2, FOXK1, FOXK2, FOXN4,
FOXP2, FOXP4, FUBP3, GABPA, GATA1, GATA2, GATA3, GATA4, GATA5, GATA6, GATAD2B, GCFC2, GCM1, GLI3, GLIS1, GLIS3, GRHL1, GSX1, GZF1, H2AZ1, HAND1, HAND2, HDAC1, HDAC2, HEYL,
HHEX, HNF4A, HNRNPC, HNRNPK, HOXA10, HOXA5, HOXA7, HOXB3, HOXB5, HOXC11, HOXD8, HOXD9, HSF1, HSF2, IFI16, INSM1, IRF1, IRF2, IRF4, IRF7, ISL1, JUN, JUNB, JUND, KDM3A,
KDM6A, KLF1, KLF10, KLF12, KLF4, KLF5, KMT2A, LDB1, LEF1, LMO2, LMO4, MACROH2A1, MACROH2A2, MAFK, MAZ, MBD2, MBD3, MED1, MED12, MEF2A, MEF2C, MEF2D, MEIS1, MEIS2, MEOX1,
MEOX2, MESP1, MITF, MIXL1, MKX, MLX, MNT, MRTFA, MSC, MSX1, MSX2, MTA1, MTA2, MTF1, MUC1, MXD1, MYB, MYBL1, MYBL2, MYC, MYF5, MYF6, MYOCD, MYOD1, MYOG,
MYPOP, MYT1, MZF1, NACC2, NANOG, NEUROD1, NEUROD2, NEUROD6, NEUROG3, NFAT5, NFATC1, NFATC2, NFATC3, NFATC4, NFE2L1, NFE2L2, NFE2L3, NFIA, NFIB, NFIC, NFIL3, NFKB1, NFKB2, NFX1, NFXL1,
NFYA, NHLH1, NKX2-5, NKX2-8, NKX3-1, NKX3-2, NKX6-1, NLRC5, NOBOX, NPAS4, NR1D1, NR1D2, NR1H2, NR1H4, NR1I2, NR1I3, NR2F6, NR3C1, NR4A2, NR5A2, NR6A1, NRF1, NRIP1, NRL, ONECUT2,
ONECUT3, OTX1, OTX2, OVOL1, PAX2, PAX4, PAX5, PAX6, PAX8, PAX9, PAXBP1, PBX1, PCGF6, PDX1, PER1, PER2, PGR, PHOX2A, PHOX2B, PITX1, PITX2, PITX3, PLAG1, PLAGL1, POU1F1,
POU2F3, POU4F1, POU4F2, POU4F3, PPARA, PPARG, PRDM1, PRDM5, PRMT5, PROX1, RARA, RARB, RARG, RAX, RBBP4, RBPJ, RBPJL, REL, RELA, RELB, REST, RFX1, RFX2, RFX3, RFX4,
RFX5, RFX6, RFX7, RFX8, RORA, RREB1, RUNX1, RUNX2, RUNX3, RUVBL2, RXRA, RXRB, RXRG, SATB1, SETX, SFPQ, SIN3A, SIRT1, SIX1, SIX3, SKIL, SMAD1, SMAD2, SMAD3, SMAD4,
SMAD5, SMAD6, SMARCA4, SMARCB1, SMARCC1, SMARCC2, SMARCD2, SMARCE1, SMYD3, SNAI1, SOX1, SOX10, SOX11, SOX12, SOX18, SOX2, SOX3, SOX4, SOX8, SOX9, SP1, SP3, SPI1, SREBF2, SRF,
STAT1, STAT5A, STAT5B, STAT6, SUV39H1, SUV39H2, TAF1B, TAL1, TBR1, TBX15, TBX18, TBX19, TBX2, TBX20, TBX3, TBX5, TBXT, TCF12, TCF3, TCF4, TCF7L2, TFAM, TFAP2A, TFAP2B, TFAP2C,
TFAP2D, TFAP2E, TFAP4, TGIF1, THRAP3, TNRC18, TOP1, TP53, TP73, TXK, UHRF1, USF2, USP3, WBP2, XBP1, XRN2, YAP1, YBX1, YBX3, YY1, ZBTB16, ZBTB4, ZGPAT, ZIC3, ZKSCAN3,
ZNF148, ZNF217, ZNF219, ZNF277, ZNF281, ZNF335, ZNF350, ZNF395, ZNF431, ZNF516, ZNF536, ZNF639, ZNF746, ZNF750, ZSCAN21
